GO term: adenylate cyclase binding
Species: Xenopus laevis
Database: Gene Ontology annotations
Description: Binding to an adenylate cyclase.
Identifier: GO:0008179
Synonyms: adenylyl cyclase binding
Parent terms: is a enzyme binding
Aspect: molecular function
Evidence codes: IEA electronic annotation

Genes annotated directly (1):
- brf1.S (BRF1 general transcription factor IIIB subunit S homeolog): enables, IEA
